# 3-chloroallyl aldehyde dehydrogenase activity

Organism: Canis lupus familiaris
Source: Gene Ontology annotations
Aspect: molecular function
Evidence codes: IBA biological aspect of ancestor; IEA electronic annotation

Catalysis of the reaction: 3-chloroallyl aldehyde + H2O = 2 H+ + 2 e- + 3-chloroacrylic acid.

Genes annotated directly (5):
- A0A8I3S2H0: enables, IBA; IEA
- ALDH3A1 (aldehyde dehydrogenase 3 family member A1): enables, IEA
- ALDH3B1 (aldehyde dehydrogenase 3 family member B1): enables, IEA
- ALDH3B2: enables, IEA
- LOC119868887 (aldehyde dehydrogenase family 3 member A2-like): enables, IBA; IEA

Identifier: GO:0004028
Parent terms: is a oxidoreductase activity, acting on the aldehyde or oxo group of donors, NAD or NADP as acceptor
